Organism: Homo sapiens
Source: DisGeNET, all sources
Class: Disease or Syndrome

Score below 0.1, mostly text-mined (38):
TTR, PRNP, CEL, CFTR, IAPP, SNCA, ACADM, AMFR, SLC25A4, APOE, BGLAP, CEACAM1, GLA, HTT, HNF4A, HSF2, HSPA4, HSPA6, HSP90AA1, IL1B, MAPT, MYOC, PAH, SERPINA1, PMP22,
PRKAA1, PRKAA2, PRKAB1, RHO, SOD1, TPI1, HDAC9, DNAJB6, PRPF6, HSPB8, NLRP3, GKN2, HSR

Disease: Protein Misfolding Disorders
UMLS: C2718001
